Organism: Homo sapiens
Source: Enrichr library lncHUB lncRNA Co-Expression
Set type: genes whose expression correlates most with the named gene across public RNA-seq samples
Resource: https://amp.pharm.mssm.edu/lnchub/

Genes (100):
POLQ, TTK, RUMY4, OR11L1, CCNB2, MED6, HROB, TMEM69, CKAP2L, NDC80, SLC36A3, GOLGA8G, ORC6, CST8, SGO1, UBE3D, LYAR, KIF20A, SLC35G4, CDK1, KIF2C, OR51V1, ZIM3, RUMY2, OR5M11,
OR8H2, OR4K2, KRTAP6-3, EXD1, WBP2NL, GRHL3, GJB7, PA2G4, DEFB118, OR52B2, VRK1, CCNB1, PROP1, ZNF440, MASTL, TROAP, MIX23, DAOA, ZNF121, GOLGA6C, ZNF600, MEMO1, PRAMEF18, SASS6, CBY2,
TMEM40, TAS2R39, CHORDC1, OR4D11, SPDL1, TCOF1, SKA1, OR5W2, KIF23, DDIAS, OR9Q1, RFC4, NUF2, OR6S1, NECTIN4, GNL3, CNGB3, SLC35G3, DDX55, CYLC2, SMNDC1, LIN9, BRIX1, OR2B3, DUSP11,
RUMY3, TMEM225, NFILZ, LRRC69, POU5F2, TMPRSS12, RUMY1, RCC1, OR6Q1, CATSPER4, WDR53, PCLAF, TRIM75, SLC35G5, C20orf173, TRIM59, TAAR5, THUMPD2, MITD1, RFC5, RAD54L, CBLL2, C12orf56, MIS18A, GOLGA8F

Gene list: LINC00691
